Organism: Homo sapiens
Source: Enrichr library lncHUB lncRNA Co-Expression
Set type: genes whose expression correlates most with the named gene across public RNA-seq samples
Resource: https://amp.pharm.mssm.edu/lnchub/

Genes (100):
MNDA, SIRPD, BICC1, TLR8, CCDC198, ANXA4, NUMB, CALML4, MPEG1, ALDH3B1, TMEM176A, DENND1C, SSH2, PRELID2, NFAM1, NHERF4, LST1, UGT2A3, IL10RB, CD300LF, PRKAB1, SLC3A1, DAB2, PRR13, LILRB3,
PARP4, HOXA3, PIWIL4, GLRX, SKAP2, LACTB2, CD68, CD300LB, EVI2B, TPK1, DPEP2, TMEM140, SIRPB2, TOR4A, VSIR, MYO15B, USH1C, TMEM139, SIRPB1, PDZK1IP1, FGR, CYBA, AOAH, CLRN3, LRRC19,
MLKL, MILR1, BCO1, TFEC, CFLAR, RNF149, MS4A4E, PILRA, GALNT14, AMN, ADGRE5, STAT6, MVP, CASP8, CXorf38, GSAP, CD300C, GIPC2, BST1, TLDC2, RNASE6, CASP10, HHLA2, CYBB, FUT4,
TMEM106A, TBXAS1, LYG1, CLDN2, CYREN, TRIM38, TNFSF13, C1orf162, TNFSF12-TNFSF13, DNM2, PEAK3, MACC1, SLCO4C1, SIGLEC9, TMEM176B, DOK4, KANSL1L, GSTK1, CTSS, MYO1F, ARHGAP27, HNF1B, LILRA1, LILRA6, NLRC4

Gene list: LINC01504
